Gene set: PMC7064093-CAM4-9-2085-s001.docx-0-ABL1 ABL1
Species: Homo sapiens
Database: Enrichr library Rummagene kinases
Study: PMC7064093
Set type: gene sets mined from supplementary tables of open-access papers
Resource: https://rummagene.com/

Genes (23):
AR, BCL2, CCND2, CDK6, CSF1R, DNMT3A, ERBB4, FBXW7, GATA3, H3-3A, H3-5, JAK2, KMT2D, MED12, MTHFR, NFE2L2, PDGFB, PMS2, RET, SMAD4, STK11, TYMS, XRCC1
